Organism: Homo sapiens
Source: TransmiR v3, literature

Activated microRNAs (3):
- hsa-mir-132: PMID 24661879
- hsa-mir-483: PMID 27693430
- hsa-mir-148a: PMID 25277193

Transcription factor: USF1 (upstream transcription factor 1)
